Set: PMC4608779-pone.0140803.s002.xlsx-S2 Table-HS MAP3K14
Species: Homo sapiens
Database: Enrichr library Rummagene kinases
Study: PMC4608779
Set type: gene sets mined from supplementary tables of open-access papers
Resource: https://rummagene.com/

Genes (1091):
PAX7, GMEB2, TLX1, SMAD7, ZFP28, KLF17, MYT1, ARNT2, NR2F1, SHOX2, ZNF512, IKZF3, ZNF383, LHX5, ZNF521, HAND2, GCM1, ZNF354A, HOXA4, FEV, RELA, MBD1, SNAI3, NKX2-1, ZBTB25,
POU3F1, HOXD11, ZNF358, NR2C2, NFATC3, ZNF266, HMX1, THAP7, ZBTB22, TFAP2D, SCRT1, ZKSCAN1, GFI1, HLX, NKX2-5, ESR2, PITX1, ZNF335, MTA3, TFE3, BLZF1, RUNX3, MNT, NKX3-1, GSX2,
ZNF710, SP7, NKX2-2, ZNF239, ZNF449, ZNF146, ETV3, ZBTB42, NCOR2, FLI1, TBX20, ZNF668, TFAP2E, ZNF629, OVOL2, PROX1, ZNF771, ZNF235, NFE2L2, GLI1, MEIS3P2, SOX14, MYBL1, ZNF746, NEUROG1,
NFYC, ZBTB20, KDM5D, RCOR3, GSC2, MIXL1, ZNF467, ZFP90, ZNF718, TEAD2, PHOX2B, GSC, DLX5, ISX, OSR1, STAT3, PRDM15, MESP1, ATOH7, NR1I2, BATF2, ATF2, ZNF23, ZNF585B, ASCL3,
PAX3, NR3C1, MECOM, ZBED5, ZNF25, ZBTB32, AR, STAT6, NR4A1, POU2F2, GLIS3, GATA1, CREB3L2, ASCL1, PITX3, PRDM10, SP3, HES2, NKX3-2, MGA, ZNF8, TSHZ1, ETV4, ETV5, SMARCA5,
ZBTB41, TP63, ZFP3, ZNF726, ZNF711, ONECUT3, ZFHX4, DDIT3, LHX4, HES5, RBPJL, AHR, IRF5, GLIS2, FOXH1, ZBTB5, ZNF212, ZNF414, KDM2A, MKX, NR2E1, UTF1, TBR1, E2F4, E2F3,
ESR1, ZSCAN29, UBP1, TCF21, RFX7, ZNF841, ZNF569, SP6, NFYA, BHLHE23, ZFPM2, MEIS3P1, SIX5, ZNF169, FOS, ZIC1, GFI1B, ZNF516, TFEB, ZNF644, ALX3, ZNF557, ZNF593, SMAD1, ZNF48,
MEOX1, ZBTB34, SOX6, ZNF282, ZNF628, ZNF444, ZNF251, ZBED3, ZNF800, ZSCAN2, BATF3, ZNF496, MAFB, CEBPB, SP5, TSC22D2, NCOR1, KLF2, BHLHE22, DMRT2, FOXD1, ELF4, ARID3B, TBX2, ZNF248,
ZNF562, FOXO1, FOXI1, RBPJ, SIX4, ZNF592, ZNF319, BATF, IKZF1, AIRE, THAP12, CREB3L3, ZNF652, GCM2, ZFX, BMAL1, PURA, GATA4, EMX2, TSC22D1, TFAP2B, HMGXB3, ZNF880, ZNF462, NFIL3,
ZNF99, RUNX1, ISL1, HOXD8, ONECUT2, ERG, NFKBIA, NFKBIL1, LMX1A, ZBTB2, ZNF707, SOX2, SNAPC4, BARX1, ZBTB46, ZNF518B, ZNF687, OTX1, HEY1, HMX2, EBF1, KLF10, ZNF469, MLXIP, BHLHE40,
ZNF667, FOXN4, IRX3, KLF14, TADA2A, ZXDB, NPAS1, PAX8, POU4F1, FOXA3, SALL1, ARID4A, FOXN2, ZNF426, ZBTB1, FIZ1, E2F2, MAX, NOBOX, DMTF1, ZNF670, ZNF418, ZNF280D, SNAI2, ARID2,
DEAF1, JDP2, ZNF334, ZNF566, TRPS1, MSX2, ZNF689, LYAR, GATAD2B, ZNF407, DMRTA1, ZFP2, NFATC4, ZNFX1, CREB3L1, RERE, ZNF329, ETS2, HIVEP1, NFKBIZ, FOXQ1, ID1, CEBPG, NHLH2, HMBOX1,
IRF9, ZNF90, HES1, FOXN1, ZNF397, NCOA2, DNMT1, ZNF846, ZNF2, NR2F6, SMAD6, MLX, RARB, DMBX1, ATF6, STAT2, SP2, LHX1, NKX6-2, ZNF764, ZBTB35, JARID2, ZBTB48, TP53, HOXB5,
ZFP14, ZFP1, MSX1, ALX4, TCF25, VSX1, SOX15, TET1, CNOT4, FOXP4, POGZ, ZNF219, DMAP1, VAX2, FOXL1, ZNF692, ZNF451, NR4A3, ARNT, TBX22, TONSL, ZFP57, MAF, USF2, NR5A2,
ELF2, PBX2, ZNF446, KLF1, ZFAT, SFPQ, SOX17, HOXD9, ARID4B, ATOH8, PRDM5, CSRNP1, IKZF2, PRDM8, NANOGP1, TCF7L1, HOXA10, CUX1, RBAK, ZNF341, MAFK, ZNF35, KDM5A, ARID1B, ZNF716,
NKX6-1, BRPF1, ZBTB47, TBXT, RORA, PROP1, SMARCC2, PRDM4, DNMT3B, RCOR1, CEBPA, ELK3, BHLHE41, ZNF579, ESRRB, STAT5B, ZEB2, NEUROD1, ZBTB33, NPAS2, ZC3H4, ZNF646, SIX6, HOXB6, MITF,
GBX2, CCDC169-SOHLH2, ZNF408, NEUROD6, NFATC2, ZNF518A, RXRA, RFX2, HIC2, ZBTB39, NR1D2, TBPL1, HOXC5, GLI2, HOXC13, GATA2, GMEB1, ZNF296, NR5A1, DNMT3L, HMGXB4, ZNF623, ZNF879, TWIST1, ZNF24,
PHOX2A, ETV1, CDX1, PRDM16, ID2, PRDM7, ZNF107, E4F1, SRF, ZC3H8, ZNF32, FOXJ2, EGR4, NEUROG2, HOXB4, ARID5B, KLF13, FOXJ1, CREBL2, HNF1B, PRRX2, ZNF236, ZBTB11, HOXB3, ZNF777,
SALL2, PHTF2, ZNF445, RELB, BMAL2, NFKBID, ZBTB7A, ZBTB6, HOXD4, ZNF606, ETV2, ZFPM1, MEIS3, NANOG, PDX1, ZNF148, FOXP3, ZNF524, SMAD9, ZNF536, ZC3H6, HLF, PRDM14, ZXDC, WT1,
NFKBIB, NEUROG3, FOXF2, TFCP2L1, GATA5, PPARD, THAP11, TFDP1, KLF7, TCF3, IRF3, ZEB1, SPIB, NR1H2, YBX2, ISL2, YBX1, KLF15, ZNF574, ZNF18, JUNB, KLF6, FOXD3, KLF11, AEBP2,
CREB3L4, ZNF217, SOX11, REL, OVOL1, ZBTB24, KLF16, ZNF507, TCF4, RAX, ZBED6, LHX6, DMRTB1, PAX4, TLX2, KLF3, ZNF276, POU3F3, RREB1, ESX1, TFDP3, TBX21, SOHLH2, HOXA11, TEAD1,
CREB3, FOSL2, NFKBIE, FOXC2, ZIC4, SP4, ZNF280B, DNAJC2, SIX2, GRHL3, HMG20A, CIC, SP110, ZBTB40, NR2E3, SALL4, ZNF511, ZBTB43, PBRM1, HOPX, ESRRG, THRB, TFAP2A, KLF12, MYF6,
TSHZ3, PGR, TCF7L2, MEIS1, SMARCE1, ZNF585A, CREBZF, MXD1, ZNF263, RARA, ZNF182, INSM1, OTP, AHRR, ZNF275, HMGA2, SOX12, TBX3, EGR3, E2F8, SALL3, ZNF490, SMARCC1, LHX2, ZNF136,
NR1H4, IRF8, GLIS1, HES7, BARHL1, NR2C1, CDX2, FIGLA, HIF1A, ZNF471, HOXC8, HNF4A, TBX19, ZBTB17, VEZF1, RLF, SOX9, RFX3, BCL6B, ATF5, NFE2, HOXA7, FOXA2, ZBTB12, ZNF654,
CREB1, SPDEF, FOXG1, HESX1, E2F7, FEZF2, ZIK1, ZBED4, ZKSCAN5, TBX5, JUND, MTA1, TBX15, STAT5A, HOXB7, NCOA3, SMAD3, POU3F4, OLIG2, RORC, ZNF180, DMRT3, TGIF2, TAL2, CDX4,
TCF7, ZNF836, SP1, MEF2A, PURG, ZNF184, ZGLP1, HOMEZ, EGR1, DMRTA2, POU6F1, MYB, ZNF580, TOX, TBX6, TOX2, SMAD4, ONECUT1, FOSL1, ESRRA, RXRG, HSF2, CSRNP3, ZNF281, ZFP41,
ZNF551, YY1, ZNF286A, HOXB2, GRHL1, ZNF260, ZNF322, NFIC, RFXAP, KDM5B, HOXA3, MTA2, SOX1, HIF3A, THRA, PAX9, NCOA1, ZFP37, DMRTC2, PBX3, ARID3A, POU4F2, PLAG1, TP73, NR6A1,
LHX9, TAF1L, TFCP2, SOX7, ZBTB49, GATA6, NFYB, TEF, SMARCA1, ETS1, SOX18, SIX3, POU2F1, ZNF354B, NFATC1, ZNF607, SPIC, HSF5, RXRB, ATF4, IRX4, LMX1B, NFIX, ATF6B, ATRX,
HOXA1, STAT4, E2F1, MTF1, HOXA5, THAP4, CUX2, BNC2, RCOR2, TSHZ2, TLX3, TOX4, OLIG1, ZNF420, SOX13, PPARA, IKZF5, PRDM6, CRX, USF1, PRRX1, HOXC6, SNAI1, ELF3, ZNF324,
POU6F2, BCL6, NKX2-8, ZSCAN12, ZNF512B, NEUROD4, GATA3, DPF2, GABPA, ZNF787, MYNN, RFX1, IRX5, ZBTB4, NPAS3, MYF5, SIX1, SATB2, E2F5, GLI3, HOXA13, ZNF277, ALX1, ZNF213, NR0B1,
ZNF655, MESP2, ETV6, PPP1R13L, PRDM2, DLX6, ZNF438, ZNF398, ZSCAN10, ZHX3, TCF15, DLX3, FOXC1, EPAS1, ZNF697, NR2F2, FOXE3, EBF3, ZNF526, STAT1, SMAD5, FOXO3, POU2F3, ZNF354C, EN1,
CLOCK, MXD3, NEUROD2, PAX5, EMX1, MEOX2, HOXD13, ZBTB38, ZNF583, TGIF1, ZNF605, ZNF410, TFAP4, IRF1, FOXD2, BACH2, EGR2, PLAGL2, EOMES, CTCF, ZIC5, HMG20B, NR3C2, ADNP2, TFAP2C,
IRF7, KDM5C, SP8, TCF12, ZBTB16, ZNF205, TCFL5, ZNF729, MYCN, MYBL2, ZNF292, TOX3, ZFP62, NFKB1, ZNF91, GTF3A, LEF1, TBX4, NFXL1, FOXK1, LBX1, ZNF483, ZNF691, HNF4G, SUZ12,
TBP, GBX1, HIVEP2, FOXF1, CEBPD, EBF4, MAFF, ZNF575, ZNF324B, GATAD2A, MAZ, ZNF597, UBTF, HSF4, SATB1, PAX6, ZNF827, HES6, MXI1, CASZ1, ZNF775, HOXA2, DBP, ID3, SSRP1,
PHTF1, NRL, ATOH1, ASCL2, ZHX2, CXXC1, ATF7, ZNF143, ZFP42, RARG, DMRT1, RC3H2, CDC5L, ZNF558, GSX1, SPACDR, PBX4, NFE2L3, ID4, SOHLH1, TBX1, MZF1, ZNF732, HHEX, SOX3,
EN2, MYT1L, SIM2, HOXB13, ZNF202, NONO, DLX4, ZSCAN21, ATMIN, OTX2, TFDP2, DLX2, FOXP1, HIC1, XBP1, ZNF639, ELK1, PLAGL1, TFAM, POU3F2, HOXB1, BACH1, ELF1, EBF2, PKNOX1,
SOX10, FOXN3, ZFHX3, FOXB1, RORB, HOXD12, TSC22D3, ARID5A, IRF2, ZNF317, PBX1, ZNF267, FOXM1, NFE2L1, MAFG, ZNF618, ZNF770, FOXS1, MIER1, PKNOX2, ZNF287, MEIS2, ZNF672, NFAT5, ZIC3,
MEF2C, MLXIPL, ELK4, HBP1, ZNF384, ZNF3, LHX3, EHF, REST, TFEC, DLX1, ZNF436, PITX2, NR1H3, POU5F2, LYL1, BCL11B, THAP3, HNF1A, TWIST2, OLIG3, ZNF541, NFKB2, NFIA, ZXDA,
ELF5, LRRFIP1, CREM, NSD2, MNX1, FOXP2, ZFP30, ZHX1, ZBTB37, ST18, E2F6, TBX18, GATAD1, ZNF362, MYOD1, NFIB, ZNF768, FERD3L, NPAS4, PPARG, ZNF653, SOX8, TEAD3, TEAD4, BARX2,
ZNF786, PEG3, IRX2, ZBTB45, SIM1, ARID1A, PSPC1, IRX1, MSC, ZNF189, HOXD3, CSRNP2, THAP1, NR1I3, ZBTB8B, ZIC2, LHX8, DNAJC1, HSF1, HEY2, HINFP, INSM2, DNMT3A, ZNF286B, NFX1,
SOX21, SREBF2, ZNF7, ARX, NR4A2, KAT5, NR0B2, PRDM1, ATF3, SOX4, RFXANK, NANOGP8, THAP2, ZBTB7C, MIER3, BBX, HOXD10, ZNF429, GZF1, ZNF728, ZNF708, IKZF4, KAT8, ZNF561, ZSCAN20,
PRDM9, KLF9, ZNF513, SOX5, ZBTB44, POU4F3, HAND1, NKX2-3, HOXB9, CRAMP1, ZNF664, HEYL, GRHL2, PATZ1, MXD4, HIVEP3, BCL3, FOXJ3, BNC1, ZNF250, ZSCAN22, ZNF76, KLF4, SMAD2, EVX1,
ZNF117, OSR2, VDR, JUN, SREBF1, ZNF208, PHF5A, ZNF595, SOX30, ATF1, IRF6, ZNF142, ZFP82, FOSB, RUNX2, MIER2, ZNF124, ZBTB26, PURB, PAX1, TADA2B, ZNF22, ERF, TAF1, POU1F1,
HOXD1, IRF4, RFX4, ZNF423, FOXA1, TAL1, FOXL2, MEF2D, ZNF394, KLF5, FOXK2, NHLH1, MYOG, NRF1, FOXO4, BCL11A
